Curated Gene Ontology annotations of one organism
Evidence codes: EXP inferred from experiment

extracellular region (cellular component, GO:0005576)
- P0DQJ7 (Ocellatin-P1): located in, EXP PMID:16236555
- P86267 (Leptoglycin): located in, EXP PMID:19298834

Organism: Leptodactylus pentadactylus
